# ZNF154 (zinc finger protein 154)

Organism: Homo sapiens
Source: ChEA3 tissue library, other lower GI
Content: genes co-expressed with the factor in samples of this tissue

Co-expressed genes (300):
RSU1P3, TTN, TTC6, CLVS2, HMGN2P30, ASXL3, SCG3, ZNF518A, AC002429.5, HAPSTR1, KHDRBS2, NUDT3, PHB1P12, RP11-18B3.2, LRRC8B, CTD-2116N17.1, CASP8AP2, PARG, GNRHR, ZNF608, SUGT1, AC092835.2, TAS2R12P, GAN, CTC-527H23.1,
UHRF2P1, BMS1P1, KRT18P31, PARGP1, CDH9, NFATC3, CC2D2B, SMG1P6, H2BC14, NBPF1, RP11-726G1.1, LRRC7, CSNK1G1, BRINP3, CERS6, BMS1P2, ENPP7P8, GPR63, BMS1P17, RP11-15B24.5, RP11-1023L17.1, H3C1, FUT4, COCH, ZNF101P2,
RP11-815J4.6, RP11-641C17.3, ZNF512, SMAD1, KCTD16, CEP164P1, RTL1, ZNF267, SPINK7, SLC44A3-AS1, MRPS31P5, SCN3A, ZNF839P1, COL19A1, RP11-119D9.4, USP3, FAM91A1, SCAMP1, ZNF550, CTXND1, YTHDF3, RRN3P2, RP11-206L10.8, DCP1A, CD99P1,
RAB27B, BAALC, RP11-495P10.10, CHRNB2, RPSAP41, LINC00431, RP11-146B14.1, RP1-152L7.5, SUGT1P1, GLYATL1P1, PRIM2, CCDC150P1, NPM1P43, RP11-295P9.13, RBBP4P2, SMURF2P1, DLGAP2, XKR7, UBE2L2, C1QTNF3-AMACR, EFR3B, ADRB3, KCNN2, FAM184A, PPP1R2,
RP11-144C15.1, ENPP7P4, RNY4P13, RP11-23J9.7, RPL23AP17, RPL23AP30, AC016582.2, BMS1, RP11-43F13.1, DEFB109A, ZNF705EP, RP11-848G14.2, NT5C1B, LASP1NB, PTPRQ, KRT18P63, GCOM1, TMEM200C, SLC71A3P, BMS1P4, RPL30P2, ANKRD18CP, ENPP7P2, SMURF2, CTB-20D2.1,
RBBP4P1, LDHAL6B, RP11-453E17.3, BRI3BP, RP11-50E11.2, SNRPCP4, OR52H2P, FBXL13, MRPS6P2, POLR1HASP, CTC-250P20.2, NUTM2D, OVOS2P, NPM1P19, ULK4P1, RP11-128B16.5, RP11-1305N21.3, UBE2L4, AC007326.1, RP11-124L9.6, ZFY, RP11-550I24.3, FAM91A3P, ANO5, RP11-403I13.4,
VDAC1P8, RP11-98J23.2, SMIM35, RP11-497H16.7, HNRNPA1P17, BCORP1, BLID, RP4-777O23.3, DEFB109D, PGBD4P3, HMGN2P28, RP11-611O2.3, DEFB109B, CCDC196, RP11-83J16.3, ACKR5, ACVR2A, RP11-303G3.6, SPECC1L-ADORA2A, SPTLC1P1, AC068279.3, RP11-106J23.1, OR5BK1P, OR2A42, ZP3RP,
FMO2, CRYZP2, AC007283.4, HNRNPA1P62, LRRC37A15P, EIF4ENIF1, FOXD3, OR2A1, DIP2C-AS1, CR848007.2, PHB1P8, METTL21EP, ANXA8L1, HSFY2, RP13-726E6.2, RP11-885B4.2, RPL23AP11, UBE2Q2P6, PRSS51, RP11-275F13.3, CTD-2547E10.6, KCNJ10, PCBP2P1, CDR1, RP11-100G15.12,
AP005242.1, MYOT, HMGN2P20, RPL23AP18, CCDC179, PKD1L3, RP11-481L19.2, NLRP3P1, RP11-576N17.3, RP11-84A14.6, AC130709.1, AF011889.5, LIN28B, GPR61, RPL23AP81, GPR65, BP-2171C21.2, MGAM2, TRGV3, KDM4E, API5P2, RP11-403I13.9, RP11-55J15.2, FDPSP7, PDZK1P1,
HMGN2P35, SEPTIN14P19, RP11-1223D19.2, AC025263.3, CTD-2313N18.7, RP11-586K12.13, BMS1P7, HNRNPA1P7, NBPF5P, AP1B1P1, ANKRD18DP, RP11-481L19.3, AC007228.8, VENTXP6, ATXN3L, SUZ12P1, RP11-505K9.4, RP11-262H14.11, RP5-1059H15.1, RP11-15B24.3, GPR79P, TRGV1, LRRC77P, RP11-236F9.2, CTXN2,
SVIL2P, ZBTB32, IMPA1P1, PPP1R2P1, ANTXRLP1, CAPN3, AC096579.13, OOSP1, ENPP7P3, SNX18P26, SLC25A24P1, RP11-369J21.13, RBMY2TP, ACSM4, ST3GAL1P1, RP11-345F18.1, XX-FW81066F1.2, ENPP7P7, GJA9, H2BC17, TMEM247, ESRRAP2, GS1-600G8.4, RP11-402G3.5, RPL23AP51,
HNRNPA3P7, TMC3, RP11-690I21.3, IL36RN, CYP4F23P, CH17-478G19.2, AKR1C8, BMS1P21, HMGN2P27, CEACAM20, HMGN2P47, AP002884.2, CTD-2083E4.5, HCG22, OR8B1P, MOXD2P, RP1-172N19.1, RP11-741G21.1, HLA-L, TRBV27, PFN1P4, PDXDC2P, PTMAP4, STK4, MALL
